Organism: Homo sapiens
Source: Harmonizome dataset Pathway Commons Protein-Protein Interactions
Set type: interacting protein
Association: protein-protein associations from low-throughput or high-throughput protein-protein interaction data
Measurement: association by data aggregation

Genes (2):
- TFF2 (trefoil factor 2)
- TFF1 (trefoil factor 1)

Gene set: FCRL4
Fc receptor-like 4. This gene encodes a member of the immunoglobulin receptor superfamily and is one of several Fc receptor-like glycoproteins clustered on the long arm of chromosome 1. The encoded protein has four extracellular C2-type immunoglobulin domains, a transmembrane domain and a cytoplasmic domain that contains three immune-receptor tyrosine-based inhibitory motifs. This protein may play a role in the function of memory B-cells in the epithelia. Aberrations in the chromosomal region encoding this gene are associated with non-Hodgkin lymphoma and multiple myeloma. [provided by RefSeq, Apr 2009] (NCBI Entrez Gene Database, 83417)
Link: http://www.ncbi.nlm.nih.gov/gene/83417
